Organism: Homo sapiens
Source: GenCC gene-disease validity submissions

Genes (1):
- STAG3 (STAG3 cohesin complex component): strong (autosomal recessive, Labcorp Genetics (formerly Invitae)) PMID:251340 PMID:251410; strong (autosomal recessive, PanelApp Australia) PMID:24597867 PMID:26059840

Disease: premature ovarian failure 8
Identifier: MONDO:0014321
